Cell type: Naive T(Th0) cell, Blood
Species: Homo sapiens
Database: CellMarker 2.0
Cell Ontology: CL:0000898
Papers: Paradoxical effects of obesity on T cell function during tumor progression and PD-1 checkpoint blockade. Nature medicine 2019 (PMID 30420753) | Characterization of antibody and memory T-cell response in H7N9 survivors: a cross-sectional analysis. Clinical microbiology and infection : the official publication of the European 2019 (PMID 31229595) | Follicular T helper(Th) cell shape the HCV-specific CD4+ T cell repertoire after virus elimination. The Journal of clinical investigation 2019 (PMID 31697649) | Terminally Differentiated Effector Memory CD8 + T Cells Identify Kidney Transplant Recipients at High Risk of Graft Failure. Journal of the American Society of Nephrology : JASN 2020 (PMID 32165419) | Single-cell transcriptomics identifies an effectorness gradient shaping the response of CD524 + T cells to cytokines. Nature communications 2020 (PMID 32286271) | TCRs with segment TRAV9-2 or a CDR3 histidine are overrepresented among nickel-specific CD4+ T cells. Allergy 2020 (PMID 32298488) | Clinical Phenotypes and Immunological Characteristics of 18 Egyptian LRBA Deficiency Patients. Journal of clinical immunology 2020 (PMID 32506362) | Discovery of CD80 and CD86 as recent activation markers on regulatory T cells by protein-RNA single-cell analysis. Genome medicine 2020 (PMID 32580776)
Tissue: Blood
Condition: normal

Marker genes (14):
- CCR7 (C-C motif chemokine receptor 7): experiment (PMID 31229595, 31697649, 32165419, 32286271, 32298488, 32580776, 32783915, 32783921, 32973793, 33688002, 35013369, 35027754)
- CD27 (CD27 molecule): experiment (PMID 33224147, 33688002)
- CD3: experiment (PMID 33589541, 35013369)
- CD3D (CD3 delta subunit of T-cell receptor complex): experiment (PMID 32854757)
- CD4 (CD4 molecule): experiment (PMID 33589541, 35013369)
- CD45RA: experiment (PMID 30420753, 31229595, 31697649, 32165419, 32298488, 32506362, 32580776, 32719514, 33178177, 33224147, 33589541, 33688002)
- CD45RO: experiment (PMID 33178177)
- CD7 (CD7 molecule): experiment (PMID 32580776)
- ITGB1 (integrin subunit beta 1): experiment (PMID 32783915)
- KLRG1 (killer cell lectin like receptor G1): experiment (PMID 32783915)
- LRRN3 (leucine rich repeat neuronal 3): experiment (PMID 32286271)
- NPM1 (nucleophosmin 1): experiment (PMID 32286271)
- SELL (selectin L): reported as CD62L; experiment (PMID 32286271, 32580776, 32783915, 32783921, 34989946)
- TCF7 (transcription factor 7): experiment (PMID 35027754)
